# Cholesteatoma, Congenital

Organism: Homo sapiens
Source: DisGeNET, all sources
Class: Congenital Abnormality

Score below 0.1, mostly text-mined (8):
CTNNB1, ITK, RPE65, SLC22A3, TP53, UVRAG, TP63, CKAP4

UMLS: C0395886
